RQCD1
Homo sapiens, Harmonizome dataset Pathway Commons Protein-Protein Interactions

RCD1 required for cell differentiation1 homolog (S. pombe). This gene encodes a member of the highly conserved RCD1 protein family. The encoded protein is a transcriptional cofactor and a core protein of the CCR4-NOT complex. It may be involved in signal transduction as well as retinoic acid-regulated cell differentiation and development. Alternatively spliced transcript variants have been described for this gene. [provided by RefSeq, Oct 2012] (NCBI Entrez Gene Database, 9125)

Link: http://www.ncbi.nlm.nih.gov/gene/9125
Set type: interacting protein
Association: protein-protein associations from low-throughput or high-throughput protein-protein interaction data
Measurement: association by data aggregation

Genes (275):
ERAP1, RPN2, RACK1, CYTH2, PLLP, TAF1, SPTBN1, EIF4A2, CNOT2, ILF2, TSPAN8, SEPTIN7, NUDCD3, TAGLN2, MYH9, EIF4E, IQGAP1, SGPL1, PFKP, HSDL2, AP3S1, FNTA, GLA, VTA1, HLA-A,
DSTN, PPP1CA, PLS1, CNOT3, PHGDH, CKB, CFL1, PTGES2, SRP9, SLC1A5, HADHA, YBX1, CUL3, MEPCE, SEPTIN2, AIP, LGALS4, ZCCHC3, NAA15, NIPSNAP1, LDHA, PHLDB1, CHMP4B, MARCKSL1, SLC25A1,
ADAP1, ARHGAP1, STXBP5, MYB, ARF5, MOV10, MYO1E, TOB2, TMOD3, DYNC1LI2, PTPN9, COPB1, HLA-B, COPA, ESYT1, GIGYF2, TPD52, PKN2, RC3H1, TMOD2, ARHGAP8, RAVER1, VSNL1, PLEK2, KIF5B,
CD9, HNRNPM, XPO1, PYCR2, SEPTIN9, FAR2, CAPZA2, LRPPRC, STOML2, EPB41L2, MAPK1, LBR, EIF4G1, PITPNB, LLGL2, DYNC1I2, E2F1, ACBD5, CNOT10, PHB1, PHB2, CLIC1, CYTH3, LRRC59, PGAM1,
RRAS, PFKL, GIGYF1, ACP1, EGFR, CSE1L, VPS51, RPN1, SLC25A24, RAN, CNOT1, NSDHL, TPD52L2, UBE2N, HNRNPH1, CAPZA1, DYNC1H1, EHD4, ECPAS, NTPCR, PDZD8, VCP, RABL6, EIF4A3, SLC25A3,
CDH1, SSRP1, CDK9, TRIM28, TBC1D4, EIF4B, PIGS, ITGA6, FDFT1, RALA, BTG3, SNAPIN, CNOT6, AGPS, ITGB4, ACTB, PABPC1, ATP1A1, TMEM33, DRG1, CNN2, SEPTIN11, ELAVL1, TPM3, CPT1A,
TNRC6C, LARP1, G3BP1, SCP2, SCCPDH, DIAPH1, SARNP, FANCI, HNRNPC, ACSL3, PDIA6, BZW2, CHMP2A, MAX, SRP72, MYC, HNF4A, SFXN1, DTYMK, XPO7, TMEM109, ARCN1, ADD3, DHX30, PCBP2,
CTNND1, PABPC4, SERBP1, SPTAN1, FHL2, LGALS3, ACADVL, IGF2BP1, ACSL5, CNOT6L, EHD1, REPS1, CLTC, PAIP1, SRP54, TOB1, COPB2, GAPDH, CNOT8, CYTH1, ARF6, RANBP1, CNOT7, IGF2BP2, AKT1,
SAR1A, SLC25A5, ALDH1B1, P4HB, ARL1, CTNNB1, NACA, ARF4, KRAS, SEC22B, UPF1, FASN, AP1B1, YBX3, RAC2, CDK1, EPCAM, AP2B1, HADHB, RAB6A, RC3H2, SNX5, CYFIP1, VIM, RAB11A,
GNPAT, RHEB, CNOT12, NUDT4, DDX3X, ADD1, TTC39B, DDX21, MYO18A, STARD10, CAPZB, CNOT11, KPNB1, MYH14, AHNAK, PAN2, DNM2, B3GAT3, ARF3, RUVBL2, MAP3K3, GRB10, SRPK1, NIPSNAP2, ALDH7A1,
NSF, ZC3H15, HLA-H, SQOR, POTEE, ETHE1, AFG3L2, G6PD, EIF4A1, TLN1, IGF2BP3, DUSP23, MX1, TFRC, BZW1, UBC, PKM, RALB, GCN1, RBMX, UCK2, ITGB1, HSD17B4, PDS5A, OBI1
